ZNF22 (zinc finger protein 22)
Homo sapiens, ChEA3 tissue library, liver

Content: genes co-expressed with the factor in samples of this tissue

Co-expressed genes (300):
PAIP2, MTRF1L, ADGRE1, XXBAC-BPG32J3.20, LILRA1, FAM187B2P, HTR2A, BBOF1, TZMP1, PPP1R2P1, RP11-632K20.2, CH17-472G23.2, NPPA, C3orf86P, TMC3, DUSP19, KLRA1P, AC093642.5, RP11-335G20.7, SCIMP, LSM1, ZNF718, Z97634.3, FAM187A, ACYP2,
ARMH4, LILRA3, RP11-206L10.8, ZC3H6, TRGV3, CALHM6, PRPF18, RRN3P2, MEF2C, RP11-726G1.1, MRPL35P2, SIGLEC14, WHR1B, PTMAP2, CD99P1, LRRC37A6P, C10orf143, TLCD4-RWDD3, SETMAR, TRGV2, CD48, SMAD1, ASXL3, WHAMMP3, SEPTIN14P19,
PIK3R6, SRP54-AS1, RSU1P2, LINC00674, C16orf46, RPL23AP87, LY6G6E, PLGLB2, UPK1A, MED4, MDP1, PKD1L3, NBPF7P, TRBV27, RP11-50E11.2, SEC22B, STPG4, SETD9, RP11-111F5.5, FAM184B, PTMAP5, ZNF267, LRRC8B, ANKRD7, RP11-497H16.7,
CCDC148, ANKRD18DP, TPTEP1, DLGAP2, RFPL1, PIGB, CFAP99, SUGT1P1, MFAP3L, CCPG1, YWHAEP7, SPAAR, PTENP1, PZP2P, RP11-214K3.25, TXNL4B, ABHD16A, EAF1, SMIM2, ANOS2P, ATE1OSP, MT1X, ANKRD20A17P, RP11-17M15.2, AC108938.5,
AC016582.2, UCHL3, UBXN8, SEPTIN7P6, NUDT7, RPL23AP53, CCDC196, HCG27, NUPR2, HMGB1P10, CLEC17A, CASP1, FBXL13, TPTE2P6, AC090958.5, UBE2L3, SYNJ2BP-COX16, RP11-478C6.2, KIF9, SCAMP1, DCP1A, OR3A2, ERICH6, CTD-2649C14.1, LIAT1,
C1QTNF9, ST7, LRTM3, ASB15, TEX21P, RP11-611O2.3, LGALS17A, RNASE4, SNAP23, SAA4, CWC15, CEP164P1, SUGT1P3, PPP1R2, ENPP7P10, RP3-454G6.2, MT1CP, ZDHHC4, GPR146, UBE2Q2P1, RP11-167N24.3, ALG1L2, WEE2, AL365273.1, ROCK1,
AC000095.12, RP11-903H12.5, RP11-1036E20.7, KCNE2, SLC25A52, SAA2-SAA4, STPG2, BPIFB9P, AC241377.1, SIGLEC10, RP11-128B16.5, CD27, MT1DP, CALML3, RP11-248C1.3, H1-12P, LRRC74BNL, CTD-3105H18.18, MUC22, ZP3RP, KIAA0040, ANTXRLP1, RP11-73B2.6, RGS9, CTD-2547E10.6,
CD33, RP13-512J5.1, PRR34, RPS10P16, PGA5, RNF2P1, BP-2171C21.2, PSMB3P2, ACSM5P1, ACOT6, RP11-643G16.4, LDHAL6B, RP11-553K23.2, COX7BP2, CDC50CP, RP11-134G8.6, ADRB3, RP11-146B14.1, DYNLRB2, PGBD4P3, MIPEPP3, OR5AK2, OR2C3, RP5-937E21.8, AC010091.1,
FAM25BP, RP11-343C2.7, RP11-382B18.5, P2RY1, CR848007.2, RP11-613H2.1, RP11-403I13.4, RPS4XP16, GLUD1P6, SIGLEC22P, RPL7P60, FAM238A, RP11-505K9.4, ST13P5, NFATC3, HSFY2, RP11-369J21.13, AC092798.2, TRIM26BP, AC005779.2, AC144568.4, LRRC77P, ZNF839P1, SLC30A5, MYOT,
TEX12, AP002884.2, ESRRAP2, RP11-848G14.2, RP11-343C2.9, BMS1P7, YTHDF3, GLUD1P2, AC007228.8, RP11-84A14.6, MRPL35P3, HCG22, RP11-58E21.1, CTD-2285G11.1, H3P4, BMS1P21, CCDC179, OR7E47P, CLEC12B, LAP3, FTCDNL1, SPINK7, FAM25A, GOLGA8M, CC2D2B,
LYPLAL1, CH17-478G19.2, FAM91A1, ULK4P2, HNRNPCP2, IFITM4P, AASDHPPT, AC010547.9, RP11-6B6.3, RP11-322E11.6, C11orf97, WDR89, RPL13P6, RP11-403I13.9, RP11-15B24.3, AC025263.3, RP11-212P7.1, TSSK1B, FADS2B, CLCA4, RP11-98L12.2, DPPA2P4, XX-FW81066F1.2, XX-CR54.1, FAM204A,
AC007389.1, PSPC1P1, TSTD3P, CFAP47, UBE2L2, SCGB1A1, RP11-25H11.1, RP11-104G3.2, RP11-508N22.9, EEF1DP7, RP11-885B4.2, TPTE2P1, HNRNPA1P7, PCBP2P1, CLDN34, ENPP7P1, OR6M3P, UBE2Q2P2, RP11-157L3.6, MEI4, RP11-495P10.10, IRAG2, SCG3, RP11-342A23.1, RPL7P42
